Organism: Homo sapiens
Source: ChEA3 tissue library, muscle
Content: genes co-expressed with the factor in samples of this tissue

Co-expressed genes (300):
CDH17, PHGR1, PRR15L, REG4, CLRN3, MYO1A, ISX, MUC17, SLC44A4, AGR3, CLCA1, LGALS4, MUC13, CLDN3, FXYD3, HNF4G, VIL1, TFF3, EPS8L3, GUCA2A, POF1B, FABP1, TMIGD1, ADAMDEC1, NHERF4,
TRIM15, CAPN13, AMN, GPR15LG, ZG16, B3GNT3, LRRC31, NXPE1, CFTR, MISP, B3GNT7, ST6GALNAC1, FCGBP, AGR2, NR1I2, TMPRSS2, PLAC8, B3GALT5, KRT20, CEACAM6, SLC26A3, PIGR, TSPAN1, CA1, MUC5AC,
CEACAM7, CEACAM1, QTRT1P1, TRIM40, FAM3D, NXPE4, CEACAM5, OLFM4, IGHA2, JCHAIN, ELF3, MUC5B, AC069513.1, MUC4, MUC2, EPCAM, B3GNT6, IGHA1, MUC12, EHF, IGKV1-9, ERN2, AC000111.4, GPR15, SPINK4,
AC233755.1, MS4A12, SLC6A7, IGKC, SACK1E, IGHJ4, IGHV1-18, RP11-172C16.4, IGLC2, IGHJ5, CTD-2007N20.1, CH17-224D4.2, IGHV3-21, AC098826.5, IGHV1-69-2, MUC3A, SLC17A4, CH17-60O17.5, ATOH1, RETNLB, SCNN1B, CAPN8, IGLV2-14, IGKV3-20, MS4A1,
IGHV3-7, TFCP2L1, IGHV4-39, IGKV3-11, IGHJ3P, CBLC, IGKV1-5, AOC1, FAM177B, IGLV2-8, C9orf152, IGHV3-72, IGKV3-15, IGHV1OR15-4, RP11-361C13.1, IGLV3-1, IGKV1-6, IGHV4-59, IGKV1D-39, RP11-747H7.1, GPA33, GPX2, CLDN8, ST14, LRATD1,
LA16C-13E4.3, IGLC3, CDHR1, IGHV3-23, INSL5, IGHV3-48, IGLV2-11, IGHV1-69, LEFTY1, GCNT3, IGHV3-15, AIFM3, TMEM45B, IGKV1-12, ATP2C2, TRPM6, PLS1, IGKV1-17, CDHR2, IGHV3-11, NOX1, BNIP3P4, IGHV4-61, IGHV4-34, CLCA4,
TC2N, RP11-460N11.2, TRIM31, FOXA2, CAPN9, IGKV1-33, A1CF, TMPRSS4, MST1R, IGHV4-28, DQX1, IGHG4, IGHV1-2, MOGAT2, IGKV4-1, IGLV7-43, ABO, LCN2, RP11-203L2.3, IGHJ2, IGLV1-47, SLC26A2, FUT3, CLDN7, IGLC1,
BTNL3, AC000111.5, SLC30A10, IGKJ4, IGLV1-40, VSIG2, RNF43, IGKJ5, MEP1A, IGHV1-46, CTD-2165H16.3, IGHV5-51, BEST2, ACSL5, GUCA2B, IHH, CDHR5, S100P, ENTPD8, IGHV6-1, CDCA4P2, IGHJ3, PLA2G2A, IGHV4-55, ESRP1,
IGHV3-33, HHLA2, TOX3, CR2, NDUFS5P1, RAD17P1, PNLIPRP2, SLC39A5, FRYL, DUOX2, FZD5, VIP, RBM47, IGHV3-6, LRRC19, ADAM28, IGKV2D-28, LY75, IGHM, ANO9, IGKV1-16, IGKV1-27, TNFRSF11A, MRPS36P2, TJP3,
CDH1, TMEM225, IGHV3-19, ANO7, IGKV2-24, IGKV3D-20, IGLL5, IGKV2D-40, IGKV2-28, ELAPOR1, PCK1, PDE9A, AC136616.2, IGLV6-57, INAVA, IGKV3-7, SIDT1, ARHGEF38, MYB, SLC35A3, IL22RA1, SI, MYO5B, ATP2A3, RP11-639F1.3,
IGHV4-4, AC159540.14, IGHV3-74, GPR160, HEPACAM2, OTULINL, OR6M2P, IGHV3OR16-9, RGS1, CTSE, CRACR2A, AC141272.1, PIK3CG, SCNN1A, CGN, RASSF6, IGKV2-30, LRIT2, GALNT3, IGHV3-62, SNRPEP10, FFAR4, AQP8, MAP7, EPHA10,
IGHV3-63, ARL14, GTSF1, ADAD1P2, PGCKA1, NUTF2P3, IGHV3-20, PAX5, IL2RG, LRRC37A4P, LPAR5, IGHV3-49, CH17-224D4.1, ATP10B, CLMN, OR8D4, PRSS48, IGHV7-34-1, FA2H, BNIP3P3, SATB2, IGKV1D-8, RP3-407E4.3, SMIM5, IGHV3OR16-8

Transcription factor: HNF4A (hepatocyte nuclear factor 4 alpha)
